Organism: Candidozyma auris
Source: Gene Ontology annotations
Aspect: cellular component
Evidence codes: IEA electronic annotation

Genes annotated directly (1):
- B9J08_003206: part of, IEA

Further genes annotated to more specific terms (8):
B9J08_002041, B9J08_002907, CJI97_002326, CJI97_002981, CJI97_003052, CJI97_003714, CJI97_004626, CJI97_004950

GO term: preribosome
Any complex of pre-rRNAs, ribosomal proteins, and associated proteins formed during ribosome biogenesis.
Identifier: GO:0030684
Parent terms: is a ribonucleoprotein complex
Child terms with annotated genes: preribosome, large subunit precursor (1); preribosome, small subunit precursor (2); small-subunit processome (5)
